Fur-1 iModulon
Escherichia coli K-12 MG1655, iModulonDB, dataset modulome

Regulator: Fur
Function: Iron sensing and uptake, enterobactin biosynthesis, iron-sulfur cluster activation, iron sequestration
Category: Metal Homeostasis
Overlap with the known regulon: precision 79%, recall 20%
Method: independent component analysis of an RNA expression compendium
Expression variance explained: 0.96%

Member genes:
- fhuB (b0153): iron(III) hydroxamate ABC transporter membrane subunit [Inorganic ion transport and metabolism]
- entD (b0583): phosphopantetheinyl transferase EntD [Coenzyme transport and metabolism]
- fepA (b0584): ferric enterobactin outer membrane transporter [Inorganic ion transport and metabolism]
- fes (b0585): enterochelin esterase [Inorganic ion transport and metabolism]
- entF (b0586): apo-serine activating enzyme [Secondary metabolites biosynthesis, transport, and catabolism]
- fepE (b0587): polysaccharide co-polymerase family protein FepE [Cell wall/membrane/envelope biogenesis]
- fepC (b0588): ferric enterobactin ABC transporter ATP binding subunit [Inorganic ion transport and metabolism]
- fepG (b0589): ferric enterobactin ABC transporter membrane subunit FepG [Inorganic ion transport and metabolism]
- entS (b0591): enterobactin exporter EntS [Amino acid transport and metabolism]
- fepB (b0592): ferric enterobactin ABC transporter periplasmic binding protein [Inorganic ion transport and metabolism]
- entC (b0593): isochorismate synthase EntC [Coenzyme transport and metabolism]
- entE (b0594): 2,3-dihydroxybenzoate-AMP ligase [Secondary metabolites biosynthesis, transport, and catabolism]
- entB (b0595): enterobactin synthase component B [Secondary metabolites biosynthesis, transport, and catabolism]
- entA (b0596): 2,3-dihydro-2,3-dihydroxybenzoate dehydrogenase [Lipid transport and metabolism]
- entH (b0597): proofreading thioesterase in enterobactin biosynthesis [Secondary metabolites biosynthesis, transport, and catabolism]
- ybiI (b0803): zinc finger domain-containing protein YbiI [Signal transduction mechanisms]
- ybiX (b0804): PKHD-type hydroxylase YbiX [Function unknown]
- fiu (b0805): putative iron siderophore outer membrane transporter [Inorganic ion transport and metabolism]
- efeB (b1019): heme-containing peroxidase/deferrochelatase [Inorganic ion transport and metabolism]
- fhuE (b1102): ferric coprogen/ferric rhodotorulic acid outer membrane transporter [Inorganic ion transport and metabolism]
- yncE (b1452): PQQ-like domain-containing protein YncE [Function unknown]
- yddB (b1495): putative TonB-dependent receptor [Inorganic ion transport and metabolism]
- sodB (b1656): superoxide dismutase (Fe) [Energy production and conversion]
- ydhY (b1674): putative 4Fe-4S ferredoxin-type protein [Energy production and conversion]
- sufE (b1679): sulfur acceptor for SufS cysteine desulfurase [Function unknown]
- sufS (b1680): L-cysteine desulfurase [Coenzyme transport and metabolism]
- sufD (b1681): Fe-S cluster scaffold complex subunit SufD [Post-translational modification, protein turnover,and chaperones]
- sufC (b1682): Fe-S cluster scaffold complex subunit SufC [Inorganic ion transport and metabolism]
- sufB (b1683): Fe-S cluster scaffold complex subunit SufB [Post-translational modification, protein turnover,and chaperones]
- cirA (b2155): ferric dihyroxybenzoylserine outer membrane transporter [Inorganic ion transport and metabolism]
- nrdE (b2675): ribonucleoside-diphosphate reductase 2 subunit alpha [Nucleotide transport and metabolism]
- nrdF (b2676): ribonucleoside-diphosphate reductase 2 subunit beta [Nucleotide transport and metabolism]
- ybdZ (b4511): enterobactin biosynthesis protein YbdZ [Function unknown]
